# seminoma

Organism: Homo sapiens
Source: Rat Genome Database disease ontology annotations
Evidence codes: EXP inferred from experiment; IAGP association of genotype and phenotype; IDA direct assay; IEP expression pattern

A germinoma that has material basis in cells that make sperm and eggs.

Genes annotated directly (29):
- CCND2 (cyclin D2): IEP PMID:15747581
- CHEK2 (checkpoint kinase 2): IEP PMID:11593395
- ENTPD6 (ectonucleoside triphosphate diphosphohydrolase 6): EXP from CTD PMID:21519793
- FAS (Fas cell surface death receptor): IEP PMID:17916181
- FASLG (Fas ligand): IEP PMID:17916181
- FGFR3 (fibroblast growth factor receptor 3): EXP from CTD PMID:19855393
- FHIT (fragile histidine triad diadenosine triphosphatase): IEP PMID:12379753
- HMBS (hydroxymethylbilane synthase): IEP PMID:15823405
- HRAS (HRas proto-oncogene, GTPase): EXP from CTD PMID:19855393; IAGP PMID:19855393
- INHA (inhibin subunit alpha): IEP PMID:11720904
- INSR (insulin receptor): IEP PMID:15967097
- JUP (junction plakoglobin): IEP PMID:11956097
- KCNE1 (potassium voltage-gated channel subfamily E regulatory subunit 1): IEP PMID:15389592
- KCNQ1 (potassium voltage-gated channel subfamily Q member 1): IEP PMID:15389592
- KIT (KIT proto-oncogene, receptor tyrosine kinase): IAGP PMID:10362788
- KRAS (KRas proto-oncogene, GTPase): IAGP PMID:8816895
- PCNA (proliferating cell nuclear antigen): disease progression, IEP PMID:7474604
- PDGFRA (platelet derived growth factor receptor alpha): IEP PMID:8610136
- PDPN (podoplanin): IEP PMID:17951198
- PLAAT3 (phospholipase A and acyltransferase 3): IEP PMID:11526504
- POU5F1 (POU class 5 homeobox 1): IDA PMID:17549357; IEP PMID:17785371; IEP PMID:18162782
- PRMT5 (protein arginine methyltransferase 5): IEP PMID:17437848
- RB1 (RB transcriptional corepressor 1): IEP PMID:12754735
- SMAD4 (SMAD family member 4): IAGP PMID:10706106
- TSPY1 (testis specific protein Y-linked 1): IEP PMID:17521702
- TYMP (thymidine phosphorylase): IEP PMID:10886088
- VEGFA (vascular endothelial growth factor A): disease progression, IEP PMID:19288744
- XRCC1 (X-ray repair cross complementing 1): susceptibility, IAGP PMID:16596238
- ZNF354A (zinc finger protein 354A): IEP PMID:9788609

Identifier: DOID:4440
Synonyms: pure seminoma; seminomas
Parent terms: is a germ cell cancer; is a germinoma
